Relations of Homo sapiens GJA5 in curated interaction databases, through Pathway Commons

GJA5 interacts with AAR2 (IntAct/BioGRID/HPRD) [PMID 16189514]; ABHD16A (IntAct/BioGRID) [PMID 32296183]; BLCAP (IntAct/BioGRID) [PMID 32296183]; C4orf3 (IntAct/BioGRID) [PMID 32296183]; CALR (IntAct) [PMID 32814053]; DLST (IntAct) [PMID 32814053]; EMP3 (IntAct/BioGRID) [PMID 32296183]; FCER1G (BioGRID) [PMID 32296183]; GJA1 (BioGRID/HPRD) [PMID 11557558]; GJB2 (IntAct/BioGRID) [PMID 32296183]; HRAS (BioGRID) [PMID 30639242]; IGFBP5 (IntAct/BioGRID) [PMID 32296183]; JPH3 (IntAct) [PMID 32814053]; LEPROT (IntAct/BioGRID) [PMID 32296183]; LEPROTL1 (IntAct/BioGRID) [PMID 32296183]; LHFPL2 (IntAct/BioGRID) [PMID 32296183]; MAP1LC3B (BioGRID) [PMID 32272685]; MARK1 (IntAct/BioGRID) [PMID 21988832]; MFSD5 (IntAct/BioGRID) [PMID 32296183]; MS4A13 (IntAct/BioGRID) [PMID 32296183]; NEK7 (IntAct) [PMID 32814053]; NIPAL3 (IntAct/BioGRID) [PMID 32296183]; NKG7 (IntAct/BioGRID) [PMID 32296183]; PGAP2 (IntAct/BioGRID) [PMID 32296183]; PRAF2 (IntAct/BioGRID) [PMID 32296183].
GJA5 interacts with PRKACA (HPRD) [PMID 10728420]; PSMD2 (BioGRID) [PMID 25583071]; RIMS3 (IntAct/BioGRID) [PMID 21988832]; RPRM (IntAct/BioGRID) [PMID 32296183]; SLC13A4 (IntAct/BioGRID) [PMID 32296183]; SLC30A2 (IntAct/BioGRID) [PMID 32296183]; SLC35F1 (IntAct/BioGRID) [PMID 32296183]; SLC41A1 (IntAct/BioGRID) [PMID 32296183]; SLC41A2 (IntAct/BioGRID) [PMID 32296183]; SLC66A1 (IntAct/BioGRID) [PMID 32296183]; TMBIM6 (IntAct/BioGRID) [PMID 32296183]; TMEM107 (IntAct/BioGRID) [PMID 32296183]; TREX1 (IntAct/BioGRID) [PMID 32296183]; UBQLN4 (BioGRID) [PMID 25583071]; VRK2 (IntAct/BioGRID) [PMID 32296183]; YIPF6 (IntAct/BioGRID) [PMID 32296183].